Organism: Danio rerio
Source: Gene Ontology annotations
Aspect: biological process
Evidence codes: IBA biological aspect of ancestor; IEA electronic annotation; IMP mutant phenotype; ISS sequence or structural similarity; NAS non-traceable author statement

Genes annotated directly (7):
- cep63 (centrosomal protein 63): involved in, ISS; IBA
- cntrob: involved in, IEA
- cp110 (centriolar coiled-coil protein 110): involved in, IEA
- plk4 (polo-like kinase 4 (Drosophila)): acts upstream of or within, IMP PMID:39304174 | involved in, NAS PMID:18207742; NAS PMID:21059844; ISS
- poc1b (POC1 centriolar protein B): involved in, ISS
- sass6 (SAS-6 centriolar assembly protein): involved in, ISS; IBA
- si:dkey-243i1.1 (si:dkey-243i1.1): involved in, IEA

Genes annotated directly: involved in, IBA (4):
cep135, cetn2, cetn4, rttn

Complexes and other annotated entities (2):
- CEP152-PLK4 complex: involved in, NAS PMID:21059844
- CEP192-PLK4 complex: involved in, NAS PMID:18207742

Further genes annotated to more specific terms (1):
si:ch211-140l13.3

GO term: centriole replication
The cell cycle process in which a daughter centriole is formed perpendicular to an existing centriole. An immature centriole contains a ninefold radially symmetric array of single microtubules; mature centrioles consist of a radial array of nine microtubule triplets, doublets, or singlets depending upon the species and cell type. Duplicated centrioles also become the ciliary basal body in cells that form cilia during G0.
Identifier: GO:0007099
Synonyms: centriole duplication
Parent terms: is a cell cycle process; is a centriole assembly; part of centrosome duplication
Child terms with annotated genes: centriole elongation (1)
